microRNA set: protein K48-linked deubiquitination (GO:0071108)
Species: Mus musculus
Database: miEAA, GO Annotations indirect mature

microRNAs (48):
mmu-let-7b-5p, mmu-miR-1194, mmu-miR-129-1-3p, mmu-miR-129-2-3p, mmu-miR-129-5p, mmu-miR-136-5p, mmu-miR-149-5p, mmu-miR-17-5p, mmu-miR-181a-5p, mmu-miR-1896, mmu-miR-19b-3p, mmu-miR-218-5p, mmu-miR-23a-3p, mmu-miR-26a-5p, mmu-miR-297a-5p, mmu-miR-297b-3p, mmu-miR-29b-3p, mmu-miR-301b-3p, mmu-miR-3064-5p, mmu-miR-3085-3p, mmu-miR-3102-3p, mmu-miR-329-3p, mmu-miR-340-5p, mmu-miR-34b-5p, mmu-miR-362-3p,
mmu-miR-362-5p, mmu-miR-425-5p, mmu-miR-466a-3p, mmu-miR-466d-3p, mmu-miR-466e-3p, mmu-miR-466f-3p, mmu-miR-466i-3p, mmu-miR-466m-3p, mmu-miR-466n-3p, mmu-miR-466o-3p, mmu-miR-466q, mmu-miR-467f, mmu-miR-467g, mmu-miR-5104, mmu-miR-590-3p, mmu-miR-669f-3p, mmu-miR-669m-3p, mmu-miR-669n, mmu-miR-694, mmu-miR-703, mmu-miR-758-3p, mmu-miR-873a-5p, mmu-miR-9-5p
